Compound: PD061754
Species: Homo sapiens
Database: Probes & Drugs

Targets (4):
- ABL1 (ABL proto-oncogene 1, non-receptor tyrosine kinase): biochemical pActivity 6.2
- PLD1 (phospholipase D1): biochemical pActivity 6.26
- PLD2 (phospholipase D2): biochemical pActivity 6.54
- SRC (SRC proto-oncogene, non-receptor tyrosine kinase): biochemical pActivity 6.89
